cellular response to tumor necrosis factor
Homo sapiens, Harmonizome dataset GO Biological Process Annotations

Any process that results in a change in state or activity of a cell (in terms of movement, secretion, enzyme production, gene expression, etc.) as a result of a tumor necrosis factor stimulus. (Gene Ontology, GO_0071356)

Link: http://amigo.geneontology.org/amigo/term/GO:0071356
Set type: biological process
Association: gene-biological process associations from curated gene annotations
Measurement: association by literature curation

Genes (66):
ACOD1, ADAMTS12, ADAMTS7, ANKRD1, APOB, ARHGEF2, ASS1, BAG4, BDNF, BRCA1, CACTIN, CALCA, CAMP, CCL2, CCL3, CCL5, CD58, CHI3L1, CHUK, CIB1, COL1A1, CRHBP, CRIPTO, CXCL8, CYBA,
CYP11A1, DAB2IP, DCSTAMP, EDN1, GATA3, GBA1, GPD1, GPER1, HAS2, HYAL1, HYAL2, HYAL3, ICAM1, IKBKB, IL18BP, IL6, INPP5K, KCNJ11, KLF2, LCN2, MAPK9, NFE2L2, NKX3-1, NPNT, NTRK2,
OCSTAMP, PID1, PPARGC1A, PYCARD, RELA, RIPK1, SFRP1, SGMS1, SIRT1, SLC11A2, SMPD4, THBS1, TNFRSF21, VCAM1, YBX3, ZFAND6
